# Chronic superficial gastritis

Organism: Homo sapiens
Source: DisGeNET, all sources
Class: Disease or Syndrome

Score below 0.1, mostly text-mined (25):
AHR, CD68, ERCC8, HLA-DQA1, HLA-DRB1, IL11, LEP, MT-CO2, ODC1, PGC, PTGS2, SATB1, CCL2, STAT3, TERT, TFF1, TFF2, MZF1, HDAC6, PIAS3, MMP25, VTCN1, RBM45, MIR200C, MTCO2P12

UMLS: C0348893
